Set: AINL(WBbt:0003967)
Species: Caenorhabditis elegans
Database: WormEnrichr library Anatomic Associations WormBase 2018
Set type: genes associated with an anatomical structure

Genes (22):
- cam-1 (Tyrosine-protein kinase receptor cam-1)
- ceh-10 (Homeobox protein ceh-10)
- che-7 (Innexin)
- cho-1 (High-affinity choline transporter 1)
- flp-19 (WANQVRF-amide)
- grk-2 (G protein-coupled receptor kinase 2)
- inx-17 (Innexin-17)
- inx-8 (Innexin-8)
- mbr-1 (Mblk-1-related factor 1)
- ncam-1 (NCAM (neural cell adhesion molecule) homolog)
- nhr-67 (Nuclear hormone receptor family member nhr-67)
- rig-1 (neuRonal IGCAM)
- sox-2 (HMG box domain-containing protein;Transcription factor sox-2)
- syg-1 (Ig-like domain-containing protein;Synaptogenesis protein syg-1)
- ttx-3 (LIM/homeobox protein ttx-3)
- unc-103 (Cyclic nucleotide-binding domain-containing protein;Potassium voltage-gated channel unc-103)
- unc-17 (Vesicular acetylcholine transporter unc-17)
- unc-42 (Homeobox protein unc-42)
- unc-47 (Vesicular GABA transporter)
- unc-7 (Innexin;Innexin unc-7)
- unc-9 (Innexin;Innexin unc-9)
- wrk-1 (Ig-like domain-containing protein)
